# SRP-dependent cotranslational protein targeting to membrane

Organism: Candidozyma auris
Source: Gene Ontology annotations
Aspect: biological process
Evidence codes: IEA electronic annotation

The targeting of proteins to a membrane that occurs during translation and is dependent upon two key components, the signal-recognition particle (SRP) and the SRP receptor. SRP is a cytosolic particle that transiently binds to the endoplasmic reticulum (ER) signal sequence in a nascent protein, to the large ribosomal unit, and to the SRP receptor in the ER membrane.

Genes annotated directly: acts upstream of or within, IEA (9):
CJI97_001535 CJI97_000302 CJI97_002669 CJI97_003111 B9J08_004294 CJI97_004357 B9J08_000302 CJI97_002423 CJI97_001162

Identifier: GO:0006614
Synonyms: SRP-dependent cotranslational membrane targeting; SRP-dependent cotranslational protein-membrane targeting
Parent terms: is a cotranslational protein targeting to membrane; is a protein targeting to ER
